Disease: artery disease
Species: Mus musculus
Database: Alliance of Genome Resources disease annotations
Description: A vascular disease that is located in an artery.
Identifier: DOID:0050828
Synonyms: arterial disease; arterial disorder
Parent terms: is a vascular disease
Child terms with annotated genes: arterial calcification of infancy (2); peripheral artery disease (12); retinal arterial tortuosity (1); hypertension (795); arteriosclerosis (610); renal artery disease (5); coronary artery disease (513); carotid artery disease (138); cerebral arterial disease (207); aortic disease (362); pulmonary artery disease (25); Hypotension (4); Arterial Occlusive Diseases (641)
Further genes annotated only to more specific terms: 1375
Evidence codes: IEA electronic annotation

Associated genes (38):
- Adk (adenosine kinase): implicated via orthology, IEA based on Adk (Rno)
- Adra1a (adrenergic receptor, alpha 1a): implicated via orthology, IEA based on Adra1a (Rno)
- Bdkrb2 (bradykinin receptor, beta 2): implicated via orthology, IEA based on BDKRB2 (Hsa)
- Cat (catalase): marker via orthology, IEA based on Cat (Rno)
- Cfd (complement factor D): marker via orthology, IEA based on CFD (Hsa)
- Cnr1 (cannabinoid receptor 1): implicated via orthology, IEA based on Cnr1 (Rno)
- Crhr2 (corticotropin releasing hormone receptor 2): implicated via orthology, IEA based on Crhr2 (Rno)
- F11r (F11 receptor): marker via orthology, IEA based on F11r (Rno)
- Fdxr (ferredoxin reductase): marker via orthology, IEA based on FDXR (Hsa)
- Gdf10 (growth differentiation factor 10): marker via orthology, IEA based on GDF10 (Hsa)
- Gpc3 (glypican 3): marker via orthology, IEA based on GPC3 (Hsa)
- Gstm1 (glutathione S-transferase, mu 1): marker via orthology, IEA based on Gstm1 (Rno)
- Itgb3 (integrin beta 3): implicated via orthology, IEA based on Itgb3 (Rno)
- Itln1 (intelectin 1 (galactofuranose binding)): marker via orthology, IEA based on ITLN1 (Hsa)
- Itlnb (intelectin b): marker via orthology, IEA based on ITLN1 (Hsa)
- Lum (lumican): marker via orthology, IEA based on LUM (Hsa)
- Mir143 (microRNA 143): marker via orthology, IEA based on MIR143 (Hsa)
- Mmp28 (matrix metallopeptidase 28 (epilysin)): marker via orthology, IEA based on MMP28 (Hsa)
- Mthfr (methylenetetrahydrofolate reductase): implicated via orthology, IEA based on MTHFR (Hsa)
- Nnmt (nicotinamide N-methyltransferase): marker via orthology, IEA based on NNMT (Hsa)
- Nos1 (nitric oxide synthase 1, neuronal): marker via orthology, IEA based on Nos1 (Rno)
- Phactr1 (phosphatase and actin regulator 1): implicated via orthology, IEA based on PHACTR1 (Hsa)
- Plcd1 (phospholipase C, delta 1): implicated via orthology, IEA based on Plcd1 (Rno)
- Pln (phospholamban): marker via orthology, IEA based on Pln (Rno)
- Por (cytochrome p450 oxidoreductase): marker via orthology, IEA based on Por (Rno)
- Ptafr (platelet-activating factor receptor): implicated via orthology, IEA based on Ptafr (Rno)
- Ptger4 (prostaglandin E receptor 4 (subtype EP4)): implicated via orthology, IEA based on Ptger4 (Rno)
- Ptgis (prostaglandin I2 (prostacyclin) synthase): implicated via orthology, IEA based on PTGIS (Hsa)
- Rbp4 (retinol binding protein 4, plasma): marker via orthology, IEA based on RBP4 (Hsa)
- S100b (S100 protein, beta polypeptide, neural): marker via orthology, IEA based on S100b (Rno)
- Serpina5 (serine (or cysteine) peptidase inhibitor, clade A, member 5): marker via orthology, IEA based on SERPINA5 (Hsa)
- Sult1a1 (sulfotransferase family 1A, phenol-preferring, member 1): marker via orthology, IEA based on Sult1a1 (Rno)
- Tac1 (tachykinin 1): implicated via orthology, IEA based on Tac1 (Rno)
- Tacr1 (tachykinin receptor 1): implicated via orthology, IEA based on Tacr1 (Rno)
- Tacr3 (tachykinin receptor 3): implicated via orthology, IEA based on Tacr3 (Rno)
- Tspan8 (tetraspanin 8): marker via orthology, IEA based on TSPAN8 (Hsa)
- Txn1 (thioredoxin 1): marker via orthology, IEA based on TXN (Hsa)
- Xdh (xanthine dehydrogenase): marker via orthology, IEA based on Xdh (Rno)
